Organism: Rattus norvegicus
Source: Alliance of Genome Resources disease annotations
Evidence codes: IEA electronic annotation

Associated genes (2):
- Bsg (basigin): marker via orthology, IEA based on BSG (Hsa)
- Tp53 (tumor protein p53): implicated via orthology, IEA based on TP53 (Hsa)

Disease: ovary serous adenocarcinoma
An ovary adenocarcinoma that derives from the lining of a cavity that produces a serum-like fluid (a serous cavity).
Identifier: DOID:5744
Synonyms: malignant ovarian serous tumor; ovarian serous adenocarcinoma
Parent terms: is a serous cystadenocarcinoma; is a ovary adenocarcinoma
